Gene set: Eicosanoid Synthesis WP318
Species: Mus musculus
Database: Enrichr library WikiPathways 2024 Mouse
Set type: genes taking part in a curated pathway
Resource: https://www.wikipathways.org/

Genes (18):
- Alox12 (arachidonate 12-lipoxygenase)
- Alox15 (arachidonate 15-lipoxygenase)
- Alox5 (arachidonate 5-lipoxygenase)
- Alox5ap (arachidonate 5-lipoxygenase activating protein)
- Alox8 (arachidonate 8-lipoxygenase)
- Dpep1 (dipeptidase 1)
- Lta4h (leukotriene A4 hydrolase)
- Ltc4s (leukotriene C4 synthase)
- Ggt1 (gamma-glutamyltransferase 1)
- Pla2g2a (phospholipase A2, group IIA (platelets, synovial fluid))
- Pla2g6 (phospholipase A2, group VI)
- Pnpla8 (patatin-like phospholipase domain containing 8)
- Ptgds (prostaglandin D2 synthase (brain))
- Ptges (prostaglandin E synthase)
- Ptges2 (prostaglandin E synthase 2)
- Ptgs1 (prostaglandin-endoperoxide synthase 1)
- Ptgs2 (prostaglandin-endoperoxide synthase 2)
- Tbxas1 (thromboxane A synthase 1, platelet)
